Signature: Embryo_Heim07_273genes
Species: Homo sapiens
Database: GeneSigDB
Description: Supplementary Table 4
Tissue: Embryo
Study organism: Human
Platform: affy_U133Plus2
Source paper: PMID 17880687, TableS41

Genes (217):
AC068587.3, LIMCH1, PCDH17, CDC14B, FOS, CPLX2, ICAM1, ANAPC16, CCNG2, PDLIM2, PDZD2, LPAR3, AP1M2, DLK1, TEK, MEX3B, HOXB13, SLC5A3, AC135731.1, ASPH, PPM1L, LPIN1, GALNT6, PURA, SERINC5,
NRP1, RBP1, NR5A2, RP11-452F19.3, DIAPH2, TSHZ1, DCX, CORO2A, CACNA2D3, ADA, RP11-69I8.2, ZFP69B, MDN1, TBC1D8, CHST6, ZNF703, MAP3K5, PLXND1, SNHG26, TRAF5, LEFTY2, OTUD7B, ALG13, AP002478.2, PHLDA1,
KLHL24, JAM2, MIR367, KCTD20, PBX1, HOXB5, CCND1, VAT1L, TNFRSF8, PTGR3, F2RL1, ZBTB3, B3GALT5, PTPRZ1, KLF7, CD58, DUSP10, EMP3, ZNF567, BRINP1, PMP22, FXN, AC068533.7, CARD10, ERCC4,
ID4, CCDC186, RIPOR3, CALHM6, KLHL7, LIPT1, MTAP, RP11-834C11.4, SCN4B, RARB, MARVELD2, CYP1B1, MCEE, SHC3, CNTNAP2, FAM110B, HAS3, TEAD4, RP11-168O16.1, VSNL1, RET, PRIMA1, TNRC18, NPTX2, TCHP,
CTXN1, FST, TOX3, TCF7, IRS1, NR6A1, FOXN4, SPRY4, SLC16A5, MIR9-2, GSAP, HOXA3, PAPPA, RHPN2, SALL1, SMAGP, WSB1, NINL, CA12, TNFAIP8, PIP5K1B, SLC39A14, REC8, KIF21B, MALAT1,
RP11-168P6.1, MARCKS, PRSS23, EPB41L4A, ADM, NHSL1, NODAL, ARAP3, EMILIN2, TBX3, PRKCH, TIMP4, FOXP1, PDGFA, MAFF, RTN4R, SLC12A8, WNT3, RP11-132A1.4, INHBB, AC000120.8, VAX2, AGMAT, CALML4, PDLIM4,
SAMD4A, PRAC2, EVA1C, RP4-792G4.2, SLC22A23, WNK1, RAB31, RP11-556I14.1, CCL2, CNR1, ZNF738, PTGIS, FLT1, MBNL3, AKAP7, SSPN, SP5, EPAS1, PTPRU, LNX1, HOXB3, AK4P3, DEPTOR, MCOLN3, DNAJC1,
ENPP1, AK4, RUNX3, GABBR2, CYP1A1, IQGAP2, SERTAD4-AS1, RP11-292F9.2, SOX4, RP11-90D4.2, PPFIBP2, KAT2B, DCAF7, HOXC4, DMRT1, CXCL12, RP11-551L14.1, ANKRD6, HLA-DPB2, NFIA, KCTD12, AC024563.1, HOXA5, SYN2, MEIS1,
Y_RNA, TENT5B, GPC6, PHLDA2, PALS2, PCDHAC2, GCNT2, MSX2, ZFHX3, FAM124B, USP25, FLRT2, RFTN1, CHST4, PHACTR2, KCNJ4, SUSD3
